Set: endemic
Species: Homo sapiens
Database: Harmonizome dataset GeneRIF Biological Term Annotations
Set type: biological term
Association: gene-biological term associations from literature-supported statements describing functions of genes
Measurement: association by literature curation

Genes (43):
ABCB1, ACE, AMBP, B2M, BIRC5, BIRC7, CCKAR, CDH1, CDKN2A, CELA1, CFHR5, CIITA, CR1, CTLA4, CYP1A2, DSG1, EDN1, ESR2, FHIT, FLT1, HLA-B, HSPG2, ICAM1, IFNGR2, IKBKB,
IL13, IL13RA2, IL4, IL4R, IL6, KCNK5, NOS3, PECAM1, PTGS2, RPE65, SDHD, TGFB1, THBS1, TLR2, TLR9, TNF, TP53, TTR
